Organism: Danio rerio
Source: Alliance of Genome Resources curated wild-type expression
Aspect: zebrafish anatomy

Genes expressed here (4):
- tagln (transgelin): (Larval:Protruding-mouth, RNA in situ) PMID:19539756
- hspb1 (heat shock protein family B (small) member 1): (Adult, immunohistochemistry) PMID:19238587
- dpt (dermatopontin): (Adult, RNA in situ) PMID:23266816
- acta2: (Larval:Protruding-mouth, RNA in situ) PMID:19539756

Further genes annotated to more specific terms (6):
myh11a, foxc1a, myl9b, desma, srfa, foxc1b

Structure: smooth muscle
A non-striated muscle that is composed of spindle-shaped cells.  Smooth muscle usually is organized into sheets that line cavitated organs.
Identifier: ZFA:0005274
Parent terms: is a muscle
Child terms with annotated genes: smooth muscle cell (8)
